GO term: sphingomyelin phosphodiesterase activator activity
Species: Macaca mulatta
Database: Gene Ontology annotations
Description: Binds to and increases the activity of the enzyme sphingomyelin phosphodiesterase.
Identifier: GO:0016230
Synonyms: neutral sphingomyelinase activator
Parent terms: is a lipase activator activity
Aspect: molecular function
Evidence codes: IBA biological aspect of ancestor

Genes annotated directly (2):
- A0A1D5Q862: enables, IBA
- NSMAF (neutral sphingomyelinase activation associated factor): enables, IBA
